# Dihydroergotamine mesilate

Organism: Homo sapiens
Source: DSigDB
Evidence: approved drug, ChEMBL activity

Targets (1):
- MAPT (microtubule associated protein tau): Potency 12589.3 nM
